Organism: Nakaseomyces glabratus CBS 138
Source: Gene Ontology annotations
Aspect: biological process
Evidence codes: IEA electronic annotation

Genes annotated directly (1):
- GPD2 (glycerol-3-phosphate dehydrogenase (NAD(+)) GPD2): acts upstream of or within, IEA

GO term: glycerol biosynthetic process
The chemical reactions and pathways resulting in the formation of glycerol, 1,2,3-propanetriol, a sweet, hygroscopic, viscous liquid, widely distributed in nature as a constituent of many lipids.
Identifier: GO:0006114
Synonyms: glycerol anabolism; glycerol biosynthesis; glycerol formation; glycerol synthesis
Parent terms: is a glycerol metabolic process; is a alditol biosynthetic process
